# prostate gland morphogenesis (GO:0060512)

Organism: Homo sapiens
Source: miEAA, GO Annotations indirect mature

microRNAs (4):
- hsa-miR-1-3p
- hsa-miR-125b-5p
- hsa-miR-186-5p
- hsa-miR-19b-1-5p
